Organism: Bos taurus
Source: Gene Ontology annotations
Aspect: cellular component
Evidence codes: IEA electronic annotation

Genes annotated directly (1):
- IDH3B: part of, IEA

GO term: isocitrate dehydrogenase complex (NAD+)
Complex that possesses isocitrate dehydrogenase (NAD+) activity.
Identifier: GO:0045242
Parent terms: is a tricarboxylic acid cycle heteromeric enzyme complex; is a oxidoreductase complex
